PMC5752532-oncotarget-08-109436-s004.xlsx-Cancer Vs Normal-up-Ribosome Biogenesis In Eukaryotes
Homo sapiens, Enrichr library Rummagene signatures

Study: PMC5752532
Set type: gene sets mined from supplementary tables of open-access papers
Resource: https://rummagene.com/

Labelled up (13):
GTPBP4, RRP7A, UTP18, UTP6, LSG1, NXT2, DKC1, NXT1, HEATR1, RRP7BP, NOP56, PWP2, XPO1
